GO term: NAD(P)H dehydrogenase (quinone) activity
Species: Homo sapiens
Database: Gene Ontology annotations
Description: Catalysis of the reaction: NAD(P)H + H+ + a quinone = NAD(P)+ + a quinol.
Identifier: GO:0003955
Parent terms: is a oxidoreductase activity, acting on NAD(P)H, quinone or similar compound as acceptor
Child terms with annotated genes: NADPH dehydrogenase (quinone) activity (8); NADH dehydrogenase (quinone) (non-electrogenic) activity (4)
Aspect: molecular function
Evidence codes: IBA biological aspect of ancestor; IDA direct assay; IEA electronic annotation; TAS traceable author statement

Genes annotated directly (3):
- CBR4 (carbonyl reductase 4): enables, IDA PMID:20837989
- NQO2 (N-ribosyldihydronicotinamide:quinone dehydrogenase 2): enables, IBA
- NQO1 (NAD(P)H quinone dehydrogenase 1): enables, TAS PMID:10393963; IEA; IBA

Further genes annotated to more specific terms (7):
ADH4, CBR1, AIFM2, VAT1L, CBR3, VAT1, RTN4IP1
